Organism: Homo sapiens
Source: Enrichr library Tissue Protein Expression from ProteomicsDB
Set type: proteins with high abundance in a cell line or tissue by mass spectrometry
Resource: https://www.proteomicsdb.org/

Genes (301):
TIPARP, OXTR, FBXL4, ZNF493, TMEM200A, BHLHE23, MID2, SLC24A1, LINC00310, ACOXL, HCRTR1, SPATS1, ZNF528, GMNN, EVPLL, PAX8, FNTB, APOL5, SLC25A37, DNAJC4, DCAF17, KIF6, ADRA1B, CENPK, NEURL2,
SLC12A5, TTLL1, ZNF517, CABLES2, ZFTA, SKI, STK33, ADRB2, KCNH7, HCN3, BMP10, SYDE1, STYXL2, FLVCR2, ZC3H12C, PER2, EPHX4, ARMC7, TNFSF11, CHIA, CCNE2, FCAR, ID2, IFNA2, SLC5A12,
TEDC1, OR2L8, FAM222B, WHR1, TNFRSF6B, PIERCE1, STAG3, TTC21A, PDE4C, SLC26A6, INSYN2B, ARL13B, CACNA2D3, SETBP1, ZNF98, BARX2, CAPN13, SAC3D1, ZBTB37, SNRK, SOCS1, PLCH2, SLC17A8, BEND4, RBFOX1,
TSPAN5, TRIML2, PER1, FAM182A, TM2D2, GRK4, WBP2NL, ZNF653, WNT9B, SLC24A5, KCTD16, GUCY2F, ZNF441, SESN2, KLHDC1, ZNF618, SLC18A3, HS3ST5, CCDC122, SHISA3, WFDC12, MMP10, TSPYL2, ZNF721, FAM167A,
ZKSCAN5, HIPK4, VWA5B2, RIMKLB, DDX53, CHST8, RORA, PRDM9, MPP4, TRIM50, CFAP276, RALGPS1, CCNJL, HTR7, FGF19, CRHR1, PTH, RIBC2, RERGL, ERFE, KIF25-AS1, LONRF3, ANKRD1, DYNLT5, TSPYL4,
MEIS3P2, ASNSD1, MPL, FLYWCH1, ABCC8, ATP2C2, CLEC7A, TMEM139, ZNF48, ARHGEF3, PRAME, DHH, SHLD2, G0S2, MAML1, STX1B, KLF15, ENOX1, ZNF439, PRSS21, HSFY1, PLAC8, BSX, BFSP2, SAXO2,
TMEM175, MNX1, RASSF1, AMMECR1L, CTCFL, CARD14, COA5, CAPN14, IQSEC3, DISP2, ROS1, ERBB4, NDN, PANX2, MORC4, DENND1B, CYP19A1, FAM151B, CLDN9, SLC25A2, TRIM15, KPNA5, PROX2, ENO4, DDIT4L,
ADGRB3, PCDHGA5, FOSB, FOSL1, CDH23, COQ2, DQX1, TSPOAP1, HSD17B1, ARC, E2F1, ZNF25, SIX2, PLAG1, CYP2F1, PCGF3, FAM194C, YPEL1, LCN10, ZNF271P, HSP90AB3P, VDR, ADGRF1, OTUD6A, MFRP,
DPH3, SNX16, ADAMTS20, CAPN12, DUSP1, DMC1, RNF38, H3-5, CTRL, HTR6, SH2D6, PNPLA7, CCDC78, PHLDB3, ART5, TRPM3, ZYG11A, POU4F2, ZBTB1, CHST6, NLRP9, TIPE1, RAD54L2, NWD1, ZNF525,
ZSCAN12, TNFRSF11B, PRRX2, FOXM1, TMEM62, CCNI, NAT9, ZC3H6, ZFHX3, SIX1, BCL6B, CD96, REC8, SEMA4F, FAM81B, NEURL3, ANKRD60, SGSM2, SYCP3, FAM218A, TEKT1, C4orf17, LCN15, FAM181A, FZD10,
LY6K, MBIP, SYCE3, DUSP29, ANTKMT, CGRRF1, GOT1L1, UBXN8, NLRP7, FBXL6, CPA5, LINC00470, DONSON, USP6, PDILT, CDC25C, KRTDAP, RD3, INTU, SLC5A2, VGLL3, LRRC73, ADGRG7, AKIRIN2, MCUB,
ADAMTS2, KCNB1, DYNLT2, ZNF835, ELMOD3, AKNAD1, KLHL31, BEST3, RBM18, ZNF571, ANKRD13C, SLC6A7, WNK4, LRRC24, MAP3K15, FAM187A, P2RX6, ADGRF2P, ARHGEF38, CPEB1, EPHB1, IL7R, NUAK2, NIPA2, ZNF114,
OR52Z1

Gene set: OVCAR-8/ADR cell
